TGBC11TKB
Homo sapiens, Harmonizome dataset COSMIC Cell Line Gene Mutation Profiles

A immortal human stomach-derived cell line cell that has the characteristics: Japanese gastric cancer, lymph node metastated. (Cell Line Ontology, CLO_0050801)

Set type: cell line
Association: gene-cell line associations by mutation of gene in cell line
Measurement: gene mutation by data aggregation

Genes (2252):
GCNT3 ATF7IP HAMP SYT15 LTN1 VPS72 KCND1 VAPB SMARCD3 KIAA1671 PTPN3 TMEM132B KCNJ9 ADGRG4 ANKLE2 LPAR2 IGF2BP1 PPM1H ENPP1 LEPR FAT2 DCTN2 RANBP6 FGFR4 FGL2
PDSS1 ITGB6 GDF6 THBS2 HAPLN1 ENPP3 ANKH RAP2A CEP350 DST PCYOX1 EEF1A1 MRPL24 SLC4A7 WHRN KCTD21 PRR5-ARHGAP8 FNDC7 ZIC3 KDM4B VAV2 ARSD KIF21A ZNF99 SGSM2
SNRK GARIN4 SLC25A46 MACF1 LRWD1 TBXAS1 FAM135B NEMP1 RBM12B COL10A1 SECISBP2L ADAMTS5 CDCA4 NEXMIF GOT1L1 SNX25 KCNA7 SLC6A9 ARHGAP9 NUDCD1 ALKBH8 FBXO39 PRKDC ZZZ3 ADD2
CNTNAP2 SLC46A1 SALL2 PIBF1 KIF1A MYO3A GLCCI1 DGKE NLRP10 ZDHHC18 PCDHGB4 ZNF382 IL21R OR6C6 ZNF365 AQP6 HAND2 PPP1R26 SH3GLB1 DGKD RUFY4 PARD3B ALPK3 KIF1C HEMK1
LRBA ZNF696 ZDBF2 FZD6 MAGED1 GPC4 DDX31 ITGB8 GLIS3 OR4A15 KATNB1 NISCH MDGA2 NUFIP2 KCTD4 CEACAM21 DLGAP1 PSG1 CNN2 GALNS ATP10A STXBP2 HAS2 SCN3A CLASP1
POGLUT3 SWT1 CYP4F3 H4C9 TPX2 LAMA1 VWA3A TASP1 YIF1A SMC6 MYO1G PKMYT1 PAQR3 COL21A1 ZNF347 MEX3B GBA1 PPBP TBC1D3P2 ZNF283 BTG3 DPYD ARHGEF1 FLG2 TAS2R10
GLI2 RPL22 IL12RB1 UTP14C FEZ1 STC2 ATP6V1B1 CFAP74 SIN3A FLT3 IL17RA GRHL2 LPIN3 ICMT LHX9 HELZ LONP1 NRAP OR9Q1 LSM12 GPN3 MYO15A RBL2 OR4P4 VMA12
CRNKL1 GPRIN2 SRRM2 ANAPC16 GARS1 FXR1 TOGARAM1 SSC5D POLR3H TIE1 TXLNG BICC1 UBE2SP2 TAF7 THAP7 UNC80 DCAF11 MUC4 KLRG1 BICRA GCNT2 SPAG11B ANKRD11 DENND5A RASSF8
RAVER1 ATP10D TULP2 TMEM63A MTCL2 CEP68 COL4A3 FIGN ZNF587 TMEM45B OR56A3 CD58 MEIS2 BLTP2 FNDC3B LRRC56 SEZ6 AK7 ARFGEF2 MAN2A1 ZFYVE26 PIP5K1B LCK STXBP5L GMNC
COL9A1 FRAS1 ARID2 ALPG RNF217 OR5A2 ZNF24 ACE GCAT DOCK10 XDH SLC38A8 IQSEC1 KIF4B FAT1 RHPN1 ICOSLG EXD1 ACSM5 GOLGA5 CYB5D2 SREK1IP1 MROH7 SIRT7 ANKAR
NCOA2 CPAP CABP7 PPEF1 CDCA7L CCDC57 IRF2BPL OVCH1 FAM120A FCRL5 OR2AT4 WDR18 TMED2 USP1 PDGFD HIPK1 ZNF774 WDR55 UACA PSG3 RIPK2 ENPP4 TRIP4 GOLGA6C GDF5
ANKS6 TAF1C SPINK4 SGSH VHLL RGL2 FAM43A RBM44 ABCG5 POTED GEN1 FCER1G IQSEC3 REC8 SYDE2 ZNG1A NAV1 NIBAN1 MST1R EEF1B2 DSG4 ARHGEF12 SLC2A14 NEUROG1 GRIK2
ZFP36L2 NUP205 CLEC2D TMEM231 CREBBP TOGARAM2 WASF1 WWP2 LY6H FHOD3 FBRS ADIPOQ GOLGB1 CISD2 BIN1 NFKBID HAO2 PLCB1 PTCH2 MARVELD2 EXO1 PRUNE2 LHCGR TNKS2 NAPSB
GNL2 MED12L TUT1 CDC14A UNC13C SH2B2 FHL5 MAPK8IP2 PRKCQ ABCD4 HSF2 RASGRP4 NINL ADARB2 FCHO1 IPO4 SLC26A3 TCP1 GJA8 CEP170B RASSF2 CENPU ZNF222 PMFBP1 ANK3
CCNL2 STON2 SLC30A5 CNTN1 PLCH1 BTN2A2 XRN2 WBP1 AGO2 POLR3E SLC43A1 MYO3B PCDHGA5 WRN CERS2 MS4A2 NUP155 CTNNA1 SIGLEC12 EVI2B RELN GAS2L1 NCR1 DYSF EML6
OR4D1 ATXN10 UNC13D SEC24B PKD1L3 HMGXB4 FER1L6 ANKUB1 EXOC4 ESR1 HOXD9 IFITM10 ZNF10 MAK16 ZNF292 FHAD1 CTBP2 NUB1 ITGAD FCN1 NABP1 PARD6A LRFN1 POLR1G OR6N1
THSD7B CUEDC1 GLOD4 KREMEN2 ADORA2A-AS1 WNT7A DOCK1 CDH24 ALDH6A1 PCDHGA8 IFT80 DCHS2 HELLS CDCA7 INSR IFITM3 GSE1 LRRC37A3 CPAMD8 ATIC TLR3 NPAT TRIM23 MRPL11 PGR
SERINC5 CDAN1 LYST FBXL18 NCLN SYNE1 RETSAT PRADC1 EGF LARP4B TMEM107 NID2 TOPORS OR6C4 ABCA9 OBSCN ATP13A4 NIF3L1 CD69 ANKRD23 GNAZ PRAMEF4 METTL2A CSF1R CBS
RSPH14 NUDT16L1 PRPF38A PRPSAP1 RNF17 PLEKHA7 CRYBG1 ZNF442 CDHR5 CCDC141 PACC1 TAF1 MYO18B CTNND1 TDRD1 TREX1 XIRP1 RDH5 CH25H GRK4 NUCB2 RYR3 CA6 GLIS1 MAP4K3
CACNB2 FAT4 CD93 SMNDC1 SLC32A1 SHISA5 MCM7 NCAN RSRC1 PKHD1 COLEC11 HERC1 CIMIP2A KIF23 NDN NECTIN1 STRIP2 TCHP RECK KIF9 ENO4 TBC1D9 WDR72 PKDREJ KRTAP13-2
CACNA1I GPT2 IFRD1 KCNS2 GRB10 TCF23 DOCK7 ADNP2 TCAF1 KRTAP1-1 ADGRV1 KPRP F9 SYNE3 HNF1A THNSL1 NEUROG2 MLNR USF3 NCKAP5 ARL10 EVC2 IMP4 GPR101 DISC1
ALDOA OR51V1 ZNF804B TECPR2 KMT2D DIP2C KLHL30 VCAN DPH6 CHST15 NUP210 ACOT8 LIG4 LYG2 SPIDR MEI1 TMEM132C TANC1 SMG8 PVR MNX1 LIN37 PRSS55 SLIT3 MS4A13
GOLGA8R HYCC1 COQ10B AKAP9 WDR82 KRT40 DIRAS2 FLNB OTUD4P1 NBEA CNOT6L TRPV1 MMP21 KRAS FREM1 CNOT12 RFX4 FOXP4 ARL4D SEMA3E UBE2Z SPTY2D1 SLC23A2 DHRS4L2 CACYBP
MCHR2 PCDHB16 AGAP3 SERF2 DOCK9 GGTLC1 MYO1A CTNNBIP1 MUC12 PLXNA2 AVL9 SLC38A11 SLC3A2 GAREM2 MRPL9 GLS TSHZ1 HSPB8 GDF15 HOGA1 TBC1D15 FOXRED2 BAHCC1 BMP3 FBXO38
NT5C1B SIX2 KIF2A POM121L12 PHTF1 DNAH3 OPRL1 INPP5J PAPPA2 AOX1 LRRC38 ZSCAN5C ZKSCAN3 WASHC2A RNF213 PPIL6 GRID1 ABHD5 ZCCHC24 PAPLN KIDINS220 SPAG1 NBEAL2 ZBTB17 VWA8
PDGFRL UBA2 FBXO25 H2AC6 NPBWR1 IGSF23 ROCK2 TEP1 INTS8 SCN2A GRM6 DOK7 TTC29 DISP1 PREX1 DSC2 CARNS1 ATXN7 CCDC102B KCNG1 SEC23A SH3PXD2A PMF1 CACNA2D3 WBP4
SNAPC2 RAB3IP CLRN1 HYDIN COL3A1 CINP FAM133A TEX2 GSN STIM1 CRYBG3 ZBTB7C OR13C2 TGM1 TCHH QSER1 DENND2B EGFR HMX2 ZNF724 GPCPD1 SPDYE3 ZNF446 COG1 CAPN5
HRH3 THOC2 TLN2 MAP4 FAM91A1 SDC1 SPOCK1 PEX7 NOTCH1 MN1 LILRA3 TTC39A TRIM42 ALPP COL9A3 ANK1 DNAH5 KDM4C HIP1 FAT3 DZIP1L ALDH1B1 GOLGA2 RNF123 MYCT1
SHE ZC3H18 SEC61A2 FBXO31 RP1L1 SV2C ABCF1 CDK5RAP2 FAHD2B ASTN2 CPLANE2 CAPN15 PITX2 ZNF714 FBXO40 TNFSF10 MRC2 PIK3C2G WNT5A CEP290 FRY TNFAIP2 AHNAK SLU7 SYNE2
GBF1 FAM13A CFAP91 EMC1 RMDN1 BDH1 MTHFD1 PCCB PRKCE MVD TTC28 DDX21 RABGEF1 CCDC116 P2RX4 SLC25A51 IL17RB COL1A2 AXIN1 HDAC4 FRMD6 MKRN2 PABPC5 EPPK1 RNF122
PHYHIPL ATP2B2 CACNA1C MYBL2 GPAA1 TRIM37 MAPK15 CFAP100 PI15 CXCL1 ABCC5 PFKM KBTBD4 TMEM106A PKD1L1 NUAK1 ARHGEF40 ZNF839 GALNT15 GNAQ XIRP2 YTHDF2 CLPTM1L CD14 MMD
PTGS1 CASP7 ADAM10 INSM2 METTL27 PSMA6 CHST5 TAS2R42 ALG13 SUV39H2 RGS22 FLG KCNJ13 OR1S1 MYO10 XPO4 ADAMTS20 USP2 LDAF1 H1-0 GDA SMOX LRRC7 SSH3 KCTD17
KIF2C TRIP11 LYPD3 GLI1 ICE2 SLC22A10 TNS3 QKI TRDN DENND4A CC2D1A ADAM9 KIF18B SETD7 MTFMT UBR2 LOXHD1 KLHL22 CD1A EIF4G3 PIK3CA PSTPIP2 ZSCAN22 BNC2 UCP2
TMED9 ATP1A4 TMED3 IFNLR1 MPPE1 CR1 METTL2B GUCY2D EPHA1 CD44 COL4A2 ARHGAP17 GLB1L3 U2AF1 NEK7 CPD ESX1 SPHKAP FCGBP NANP ACAN PCDHB13 CAPN14 EBF1 USP28
GAPVD1 STARD13 HOXA3 OR4A5 NOP14 IL4R BRD10 USP49 MMUT SGO1 GNL3L PSD3 MAP9 ACACB DEFB129 KLC1 CSPG4 KCNJ16 PABPC4 LAPTM4B POU5F1B DYNC2H1 ADAM30 KCNC2 AOC3
PDE3A ABCC10 SPTBN5 HCLS1 PRRC2A FILIP1 INO80D KDR TOR1AIP1 PRAG1 ZNF700 ARHGAP26 IFI16 SPCS2 RNASE1 NUP160 LSM14A GLUD1 MYH1 INPP5B OR4C12 ACRV1 BMPR1A KRT84 KMT2C
PHEX ATP9A PBX3 TXNRD3 EEF1AKMT2 KRT7 MSH2 FBN3 ZNF134 NEFM SMCHD1 NUP153 ASPM OAS3 FGF9 NEK1 NPC1 ENTREP2 SFRP5 ASIC3 AUNIP FHIP1A RLF ODAD2 SHC1
ZNF395 BAAT PCDHB18P NACA MVP SFSWAP ZNF354C ZDHHC8 SSBP3 PDE4DIP ZMYM1 KSR1 AMFR SSC4D RAN OR4N4 AVPR1A FAM227A TTC17 BLTP1 TACC1 SEC14L4 NEK8 CA14 NME4
BLTP3B UTRN SVIP HECA OSBPL1A DNAI4 SUPT6H FARP1 COL28A1 TIPIN CDHR1 CELF4 GJB5 CDH2 GRIN2A TCF20 PDE8A SPATA31A6 PNPLA7 MYLK DDAH1 RCL1 HTR1D RTL8C FNBP4
JMJD1C CIRBP AP5M1 ABCA8 HDAC7 OSGEPL1 PSMB4 CYFIP1 F5 SPTA1 BAZ1A KCNJ4 DROSHA BUD13 NIN EIF3F ATAD1 KMT2E LEF1 BAK1 KAT2B THEMIS CHRNA10 MYH3 CHD4
UCKL1 TCAP MTSS1 ZFTRAF1 BPIFB6 RNF170 POLR1A CCNG2 NYNRIN PCDHAC2 GRN ERP27 ESYT3 LRGUK PRNP UNC79 NPHS2 EFCAB6 CCDC80 SUCLG2 MAGEA1 NFKBIZ WNK4 PTPRS IGSF3
MYH11 ATG2A GLYAT ANKRD17 GOLGA4 PROX1 KCNH8 WLS IFNA10 RRP1B GPR179 VLDLR TMEM26 WDR88 GRM1 ANO4 SGTA MTMR11 MAB21L1 LENG8 GPD1L SCIN ZNF483 SPEF2 NDRG1
FOXF2 APC2 ELOVL6 RTN4 CUX2 PTPN23 KIF16B RASAL1 GTF2F1 EPRS1 SPECC1 PCDH19 CEP170 GALE SPATA21 CLSTN3 MRPS31 NRG2 STEAP1B CCKBR TMEM54 CHODL OLIG2 C1QC P2RY6
ZDHHC17 DRC11 THYN1 HOXC11 PRPF40B IFNGR1 APOA4 COL26A1 PACS2 DBX1 NIPBL GP2 GIMAP8 TMEM14A DELE1 DDB1 ADAMTSL4 NECAB3 IKBKE TRAM1L1 HOXA1 RBM14 PPM1M OR4D9 ZNF503-AS2
PTPRN2 STAB1 PLEKHG4 VPS54 TRIM51 CIAO3 PRRC2C CDK7 ADPGK MAGI1 SLC2A4 USP5 MIEF2 AHRR EHBP1 THRA LIMK1 ATP2A3 JAM3 MUC19 MSL2 ATM RALGDS APOB SLX4
CTSC TMED5 RBM24 OR2A4 ASCC3 NDUFA6 HEATR5B THBS1 KIF20B UBR3 CCR9 AGRN SDAD1 SSBP2 DDN PARP9 NRCAM VPS41 DNAH6 GFRA3 GZMB PAFAH2 SLC26A11 RAB3GAP2 IPO11
ELL3 NGEF FAM163A KLHL27 LATS1 ZFAT PRR16 MUC5B BMF ZNF85 SHPRH MMP16 LAMA5 CROCC CACNA1S PRRC2B TSC2 SULT1A2 ARAP1 MYH7B SPMIP8 WDR62 COQ7 CES2 SLC39A7
ATAD3B ZW10 BTRC CTC1 SLC38A10 ARHGAP4 ITPR2 AKR1A1 SPRED1 NR4A2 TRMT6 DSEL SNCAIP ABCA4 PASK SLC36A3 SEPTIN14 LMTK2 TJP2 ZNF665 IKBKB ZNF831 OTOG SEMA5A HCAR2
FCER2 PELI1 LMX1B ENPP7 EIF2AK4 SRRM1 ZC2HC1C SFRP4 PCDHA6 LTBR SLC1A5 TNNC1 DCHS1 CLUH GBP4 CHI3L1 GATA2 MYH4 MAST3 EGFLAM NKX3-1 KPNA2 PHC1 KDM6B SDK2
KLHL34 MAP1A SLCO2A1 PHF21A CRB2 ZCCHC2 ZNF717 HSPA2 GPR183 POU6F2 SERPINA12 MANBA VSIG8 TECRL TBC1D20 DDX60L ITSN2 FLT1 DERL2 HPS1 SCTR WDR90 BAG5 DYNC1H1 IDH3G
SEC14L3 ABCB4 GLYATL2 MCPH1 SAP18 NR2F2 MED13 ZBTB20 C1QTNF5 OR2F2 TCHHL1 KCNQ5 KIRREL2 WDR87 PARD3 PLEC DAXX CALCR LPIN1 PRKCH PACSIN3 TP53 ZC3H4 TXNDC2 RXFP4
NAA15 XPO7 TTC24 GALR1 DAPK1 MATN3 PLEKHG5 MYO1F PCSK6 SLC52A2 AKAP6 CDK12 ZNF84 ZNF124 EDA2R ZNF223 PCDHB2 CYLD HERC6 TMTC3 MCRS1 UPF3B MCM4 TTC39B FUT1
ADPRHL1 CNN1 PPP4R1L RAD51AP1 SETDB2 ARIH2 OR5L1 EFL1 PNPLA1 DCAF12L1 NKX2-1 DLEC1 RNF151 A2M SLCO6A1 LIPC AHNAK2 COL16A1 TSSK6 TNFSF8 CCDC73 ESCO2 SPHK1 MUC16 ENOX1
NKD1 RBP2 MBIP NDRG4 RFC1 CACNA1D POT1 PGM2 PCDH20 JMJD6 UPF3A DNAH7 H2AC17 RBP3 MMS22L ALAS1 DAB2 SVIL SIK3 PMS1 E4F1 COL19A1 RAB33A EEF2K ZNF30
TAOK3 MICAL2 TRPM3 FFAR1 COL2A1 SLC13A3 USP53 SYCP1 CTAGE1 DNAI3 CENPS LRP5 PDE7A SERPINB12 PRDM16 FSD1 FOXO1 PIEZO1 EIF4G1 DCC PPP2R2C PTPRU CNTN3 SCAMP5 KLHL36
ATP5PD ADAMTS9 KCNQ2 SH3GL1 CD276 LILRB5 TLL2 VWF NPFFR2 WIF1 ANKRD26 PDZRN3 PPL HRH1 TP53BP2 UBR5 GSC2 TASOR FADD SMTNL2 TRMT2A LRP1B HIVEP2 HEATR3 ELMO1
MTDH KHDRBS2 ELP1 MAGEB16 ZSWIM6 EPHB2 RFWD3 WDR13 CYP1B1 AVEN GATAD2A PRR12 BEND5 SQSTM1 LMNB1 DMAC2 DAOA SCAND3 USP34 ABCB6 CGB1 TWF1 SLC3A1 LAMP1 MYOD1
KRT32 ADAMTS6 SLC38A12 ZFP28 HIP1R HEATR1 TOP2A ADCY5 COL1A1 GGA3 TIPARP RAC2 ADAR NFATC1 ATP13A3 TUBG1 SERPINA3 MRTFA PPP1R9A CACNA2D1 LIN9 SETDB1 PRRX1 CRYAA ENDOG
FAM221B HCAR3 CABIN1 HPCAL1 RSPO2 WAPL PLXNA1 RREB1 THSD7A UPK2 GGT1 PIK3R5 NCOA1 KRT38 CHTF18 STARD8 PCDHB3 ZNF652 PLA2G3 DPP8 ACTG1 SASH1 FKBP15 NRXN2 PCNX4
ANKS1A RNF6 GDPD1 RPRD2 MIER3 PCSK5 CMTM3 PCDH18 FREM2 P2RX6 UBE2Q1 CTR9 CLEC3B POLN GAA GRIA4 ZNF225 ZNF236 GFI1 MYO7B CARS1 SEC23IP TTLL7 EYA1 TUFM
IQCN MMP17 MARF1 PTPRN CACNA1F UBFD1 DHX8 TMEM220 RBM6 ABCB1 CX3CR1 ETV4 FBXW7 PNLIPRP1 VWA2 GCM1 TMEM132D SHPK TALDO1 TRPA1 PCDHB7 COL5A3 DSG3 ZNF709 EOGT
ARFGAP1 SYNC FOLH1B STK16 HDLBP ERCC6 TMEM240 PHRF1 DOCK3 CEP128 LRP1 CDS2 MICALL1 KALRN HOXD12 SIGLEC1 DNAH10 CCDC144BP ADAMTSL2 ARMC3 CPVL CCDC144A PLRG1 TM9SF4 RHPN2
MAP3K13 POU3F3 THOC5 ZNF429 USP24 UBE4B DUSP5 DNAJC13 PRG2 KRTAP10-1 OR10H3 KIRREL1 NPHP4 SHMT2 CYP4A11 MCOLN2 CCDC127 ARHGAP8 ANKS1B TLE1 DNM1L MXRA8 MRE11 OCSTAMP MGST2
CRB1 PACRG CSTF2T SLC39A12 DNTT TNNT1 TBXT TTYH3 FKBP8 CAPN10 CYFIP2 PTPRM SERINC4 HRC CSMD1 NLRP12 NAA25 AK9 HTR1A BIRC6 FBN2 NOAZFP FRMPD2 COMMD9 LRRN4CL
SLC45A1 TRIM65 TRAF6 ACTRT2 ANKFN1 DHX36 CDT1 STRN SANBR ALS2 APOD KCNG4 ZMYM6 OR2J2 GART PCID2 MAP3K15 DENND4C NELFB PSMF1 RIMS2 RHOBTB3 CNTNAP4 TVP23C OR51T1
CCDC15 CNOT10 CLPP PCDHGA1 MYH15 NUP58 FSD2 MIA3 PLD2 GABRA4 HRH2 PLCD1 USH2A GLI3 STARD9 OR52H1 ELMO3 NOTCH4 SESN2 PLA2G4E PCDHGB3 SEZ6L SPRYD4 CRISPLD2 CPEB2
RPS6KA4 CLMN CCDC180 SMARCA2 ARHGEF4 RAB23 KNL1 OR2AK2 GPC6 KLF8 CHPF IL1R1 MUC5AC NOD2 SHF UAP1L1 NALCN OR10G6 SLC22A2 MEAK7 ZHX2 SLC38A5 MDN1 ITFG1 TNS2
PTH2R GPSM3 SERINC1 TMEM184B PTDSS1 TNFRSF4 ADCY1 NSRP1 LZTS3 TRPC4 RTN4RL1 GFPT2 TTF1 TMPRSS9 TECTA WNK1 LHX1 CNST ATRN MAP3K21 PTMS PHF3 GRM5 SART3 IL27RA
IGSF10 MCF2L LAMP3 MGAT5B KLK4 FRMPD3 TM4SF4 TPTE2 HOXC8 ZNF473 GMIP PSTK LAMA2 TOP2B ZNF606 PLEKHA6 FLOT2 SIX3 NOM1 ARIH1 WASHC5 THOC1 FHIP1B FBXL13 GTPBP3
SLC12A1 ACTC1 FREM3 TMCC1 FMNL2 TOM1 CCR3 GOLGA3 MOG HS6ST1 MX1 PCNX1 SQOR ZNF746 KIR2DL3 PTPRH CCL8 ZFP62 PTPN14 TLN1 EPHA8 RNF182 FCRL1 NTRK3 UTP6
SAMHD1 MICAL3 INSC SLC4A5 SEL1L NOL7 TRIP12 IAH1 TELO2 MARS1 STIM2 FEZ2 CTSH RAPH1 POLD1 ANKRD62 SLC9A6 HDHD5 GREM2 DGKI CDH4 CCIN KNTC1 STX19 BSG
LIMS2 OR6B1 VANGL2 DEF6 IQCE ATF5 CENPF GTF2IRD2B TACC2 ZC3H13 WWP1 PPRC1 POR VWA5B2 IL20RA NSMAF CLEC4M DIO2 PNISR TMEM106B DRC9 SOST GNPTAB ARID4B GPR119
SEC24C HOXB1 TM2D2 SPEG CAMTA2 PALLD CSNK1G1 OR2L2 ARHGAP39 FLVCR1 USP31 OR9G1 GALNT16 PRR22 PCDHA13 PALD1 PKD1 RTN2 HACD1 IL1RAPL2 ADGRL3 DPP10 TYK2 TRPV5 KLC2
ACO2 AMMECR1L ZMYND8 RBM10 AGK MTCL1 GABRD LIMA1 PIEZO2 LIAS SMC4 NFASC PPARA CLIP2 ZNF689 RNASEL CNOT3 ORC5 PGM1 PHACTR2 ZNF729 RIPOR3 PPT1 GABBR2 CD163L1
UPF1 ZP2 DPRX RIMS1 PANX3 PPFIA3 RIC3 ABCA1 DCST2 JAG1 BCL9L NRDC SEMA3F DHX57 PDGFRA TRIM40 RPS13 INSYN2B NAGS GLP2R CYP2F1 EPHB1 SLFN12L ANK2 OR7C1
POTEI DLST TVP23B MCTP2 CDC27 GTF3C1 TRIO SLC71A1 OR2D2 POU3F2 ADGB KSR2 FBXO47 E2F2 PALM2AKAP2 PCDH7 CFH MGAM DAZAP1 CNTNAP1 FBN1 BDKRB2 COL15A1 EML5 WDFY3
KDM8 URB2 AMIGO1 DCAF1 NCOA6 SPG7 CARD14 LMBRD1 PRSS12 TRIM56 GABRB3 ACSM3 HLA-C NES AFG1L SLC6A1 CASD1 MRPS25 USP39 ZNF580 ATCAY DNAH9 TPTE PLEKHG2 PPP1R13L
SENP7 MRPL44 WDR47 RABGAP1L OR4C15 USP33 SUSD2 ABL1 HSPG2 RAD18 GPRC6A CMPK1 SULF2 VTN FTMT RNF157 DKK3 MAP4K4 AHI1 DAAM2 HEBP2 MED27 OTULINL MFAP3 USP45
CELSR1 AP5Z1 DGCR6 HIVEP3 GPR149 ABCA13 ADORA2A NR2F1 YEATS2 DHX58 PCDHGA12 TGFB2 RANBP2 CCDC50 GPR88 FTCD USP8 RIPK3 ZNF33A UQCRC1 TRAF3 ZNF135 TG OTX2 MINAR1
CYP27B1 PAX2 EFHD2 GRIA2 DNMT3A PCDHA12 EIF2AK3 LDB3 PRR5 CLTB ADAMTS8 FGD1 FAM53C VPS36 PRMT1 RRBP1 APOC4 PAN3 HOPX CTSF POLE ZNF202 DENND2C CLN3 ENTPD4
TTLL5 PHF2 NAIP TTN KRT16 FAM53A COL6A3 ALDH1L2 OR6K2 SLC25A2 ATPSCKMT MAP7D1 SEMA6A GRHL1 ZNF462 MEF2A TSC22D4 BCL6 MDC1 NRG1 OTUB2 POC1A TSGA10 TAS2R7 SLC5A10
ZNF740 INPP5E EGFL8 MAMDC4 WDR20 MYRIP SEC16A FAM117A ARL6IP5 HSD11B2 TF AFF3 SGSM3 ESYT1 DDX10 ARHGEF17 HSP90B1 IL2RG PSG2 LRRFIP1 KPNA5 NFKB1 ZNF827 TFPI RABGAP1
ASB11 LY9 PI4KA RECQL SP110 CHD2 TMEM218 GPRASP1 KLHDC7A ELSPBP1 MAP4K2 MFSD1 ANKRD1 KRIT1 LRFN4 ZNF705G PLXNA4 ZBTB8B RABEP1 HLA-DOA RNF43 DNAAF10 MEF2D GPR27 HES2
GLRA3 MAGI3 ZNF285 SEL1L3 ATP13A2 GALNT8 MYCBP2 DIAPH2 CAB39L EIF4ENIF1 ZNF791 PAPPA ATAD2B FCRL4 LGALS9C KCNJ14 SLC18A3 TUBA8 TDP1 PTCH1 ACCSL ARHGAP29 DCN CTCF PDZD8
NBEAL1 ZBTB45 RAPGEF2 WDR11 SELL ABCC6 APC SDK1 CTCFL TNFAIP3 ZNF350 COQ3 TET2 UBXN6 BRF1 HCN1 AGXT ANGPTL6 AKR1E2 SLC11A2 SLC39A2 CHRNA2 SEMA3A SAMD4A ZNF512B
CELF2 YBX2 CNGA4 GRIN3B LCN8 COASY APBA1 TBC1D8 RGS3 FMN1 XPOT MOS NCOA5 ROBO2 MARCHF6 CITED2 PRKAB2 OGDHL CGB7 CENPC PKD1L2 HLA-B NEB ARK2C ANOS1
SCAF1 BOD1L1 PAX7 KCNA6 SPEN APCDD1 GPNMB ERC1 SLC7A7 MAP1B GPR61 THRB TRAK1 WNT1 MYH7 SAMD11 VCPIP1 LARGE1 CAND1 CHST13 FMR1NB DSCAML1 RUBCNL PTCHD1 LRP2
FSTL4 KDM1A ARFGEF3 KDM3A HOXD10 TRPM5 TGFBR2 DAGLA DOCK5 ZNF626 BRD2 PITPNM2 CORO1B SH2D1B ZDHHC9 SALL4 RRP8 NLRP4 POU2F2 PPP1R10 RGPD3 TNFRSF11A LCT ILDR2 LRRC8E
TMEM200A S1PR1 ERGIC3 CCS LCP1 MYH8 MRI1 KLHL29 SLC37A1 SHISA4 WNK2 SHQ1 PROM2 SIRPA ARHGAP23 PRDM5 HTR3A NOTCH3 BMP7 C3 MYO9A TSPAN11 HHLA2 SLC4A11 ROS1
ABTB2 ZFPM1 CNKSR1 RPTOR SCAF4 KRT37 RSPO3 SLC25A25 BSN REST SHANK2 ADAMTSL3 FLCN UNC5A SLC6A4 SBF2 ZNF618 PA2G4 NAALAD2 ATP13A5 VRK2 PTPRF IFNA14 IL36RN GSTO2
FSHR CDC25B
